Organism: Homo sapiens
Source: Enrichr library GeneSigDB
Set type: gene signatures transcribed from tables of published papers
Resource: https://pubmed.ncbi.nlm.nih.gov/22110038/

Genes (29):
ADGRE1 BCL2A1 BCL2L1 CCL2 CCL22 CCL3 CCL4 CCR7 CD44 CD69 CFLAR CXCL8 DUSP1 IER3 IL6 IRF1 JUNB NCF2 NFKBIA PASK PRKCD SDC4 SLC2A5 SMAD7 SOD2
TNFAIP3 TNIP2 TRAF1 VIM

Gene list: 15870177-FigureS2
Study: PMID:15870177
